Organism: Mus musculus
Source: miEAA, miRPathDB KEGG mature

microRNAs (28):
mmu-miR-302b-3p, mmu-miR-302a-3p, mmu-miR-181d-5p, mmu-miR-3077-3p, mmu-miR-3106-5p, mmu-miR-295-3p, mmu-miR-302d-3p, mmu-miR-126a-5p, mmu-miR-148a-3p, mmu-miR-294-3p, mmu-miR-712-5p, mmu-miR-181b-5p, mmu-miR-1960, mmu-miR-181c-5p, mmu-miR-5133, mmu-miR-493-3p, mmu-miR-3471, mmu-miR-3475-3p, mmu-miR-5114, mmu-miR-122-5p, mmu-miR-1194, mmu-miR-1224-5p, mmu-miR-291a-3p, mmu-miR-152-3p, mmu-miR-148b-3p,
mmu-miR-378a-3p, mmu-miR-509-5p, mmu-miR-3058-5p

microRNA set: Herpes simplex infection
